microRNA set: negative regulation of MHC class II biosynthetic process (GO:0045347)
Species: Mus musculus
Database: miEAA, GO Annotations mature

microRNAs (1):
mmu-miR-487b-3p
